PFKFB2 (Homo sapiens): relations recorded in curated interaction databases

PFKFB2 interacts with AKT1 (HPRD) [PMID 12853467]; CBY1 (IntAct/BioGRID) [PMID 27173435]; COPS2 (BioGRID) [PMID 22939629]; CPSF7 (IntAct/BioGRID) [PMID 26496610]; CUL7 (BioGRID) [PMID 31343991]; CUL9 (BioGRID) [PMID 31343991]; CYLD (BioGRID) [PMID 27591049]; DOCK8 (IntAct/BioGRID) [PMID 26496610]; ESR1 (BioGRID) [PMID 33731348]; FAM83B (IntAct/BioGRID) [PMID 26496610]; FGFR3 (IntAct) [PMID 34591642]; GCK (BioGRID/HPRD) [PMID 11522786]; H3C1 (BioGRID) [PMID 26527279]; H3C10 (BioGRID) [PMID 26527279]; H3C11 (BioGRID) [PMID 26527279]; H3C12 (BioGRID) [PMID 26527279]; H3C2 (BioGRID) [PMID 26527279]; H3C3 (BioGRID) [PMID 26527279]; H3C4 (BioGRID) [PMID 26527279]; H3C6 (BioGRID) [PMID 26527279]; H3C7 (BioGRID) [PMID 26527279]; H3C8 (BioGRID) [PMID 26527279]; HNRNPH1 (BioGRID) [PMID 26760575]; MAPT (IntAct) [PMID 35063084]; MOB2 (BioGRID) [PMID 24981860].
PFKFB2 interacts with NEK4 (IntAct/BioGRID) [PMID 25798074]; NSD2 (IntAct/BioGRID) [PMID 24981860]; PAGE4 (BioGRID) [PMID 32698014]; PARVB (BioGRID) [PMID 26344197]; PDE4D (IntAct/BioGRID) [PMID 26496610]; PFKFB3 (IntAct/BioGRID) [PMID 28514442, 33961781]; PFKFB4 (BioGRID) [PMID 33961781, 36115843]; PGAP2 (IntAct/BioGRID) [PMID 26496610]; PIK3R2 (IntAct) [PMID 28169297]; POLDIP3 (IntAct/BioGRID) [PMID 26496610]; PRKAA1 (HPRD) [PMID 12853467]; PRKAA2 (HPRD) [PMID 12853467]; PRKACA (HPRD) [PMID 12853467]; PRKCA (HPRD) [PMID 1322130]; PRKN (BioGRID) [PMID 35256949]; PRMT1 (BioGRID) [PMID 34728620]; PSMD14 (BioGRID) [PMID 30745168]; RAB3IP (IntAct/BioGRID) [PMID 27173435]; RBM15 (IntAct/BioGRID) [PMID 26496610]; RMDN3 (IntAct/BioGRID) [PMID 26496610]; SARNP (IntAct/BioGRID) [PMID 26496610]; SCYL2 (BioGRID) [PMID 24981860]; SH2D3A (BioGRID) [PMID 33961781]; SMAD4 (BioGRID) [PMID 31932471]; SMURF1 (BioGRID) [PMID 34662580].
PFKFB2 interacts with SNX27 (BioGRID) [PMID 34315543]; SPSB4 (BioGRID) [PMID 33961781]; SRRM2 (IntAct/BioGRID) [PMID 26496610]; TRIM21 (IntAct/BioGRID) [PMID 26496610]; TRIM25 (BioGRID) [PMID 29117863]; TRIM67 (BioGRID) [PMID 36215168]; UBC (BioGRID) [PMID 16196087]; UFL1 (BioGRID) [PMID 32807901]; VIRMA (BioGRID) [PMID 29507755]; YWHAB (IntAct/BioGRID) [PMID 24255178, 28514442, 33961781, 35271311, 36931259]; YWHAE (IntAct/BioGRID) [PMID 17979178, 35271311, 36931259]; YWHAG (IntAct/BioGRID/HPRD) [PMID 15324660, 17353931, 28514442, 33961781, 35271311, 36931259]; YWHAH (IntAct/BioGRID) [PMID 17979178, 28514442, 33961781, 35271311, 36931259]; YWHAQ (IntAct/BioGRID/HPRD) [PMID 12853467, 28514442, 33961781, 35271311, 36931259]; YWHAZ (IntAct/BioGRID/HPRD) [PMID 12853467, 15161933, 25266655, 28514442, 33961781, 35271311 and 1 more]; ZC3H11A (IntAct/BioGRID) [PMID 26496610]; ZCCHC17 (IntAct/BioGRID) [PMID 26496610]; ZRANB1 (BioGRID) [PMID 35944360].